# Microglial Cell Retina Human

Organism: Homo sapiens
Source: Enrichr library CellMarker 2024
Set type: marker genes of a cell type
Resource: http://bio-bigdata.hrbmu.edu.cn/CellMarker/

Genes (13):
SPP1 C1QB FTL TGFBR1 TREM2 CD74 C3 AIF1 CD163 TMEM119 P2RY12 PSAP C1QA
